Experiment (factor, cell type, genome): GABPA CH12LX MM9
Species: Mus musculus (genes given as human orthologs)
Database: ChEA3, ENCODE ChIP-seq library
Content: genes bound by the factor in one ENCODE ChIP-seq experiment

Putative targets (1743):
AAAS, AARS2, AASDH, ABCC10, ABCD4, ABCE1, ABCF3, ABHD10, ABHD12, ABHD4, ABI1, ABLIM2, ABRAXAS2, ABT1, ABTB1, ACAD8, ACAD9, ACADSB, ACADVL, ACBD3, ACBD5, ACD, ACP2, ACP6, ACTR1A,
ACTR8, ADAM17, ADAT1, ADAT3, ADIPOR1, ADPRS, ADRM1, AFG1L, AGFG1, AGPS, AHCTF1, AHCYL1, AHDC1, AK4, AKR1A1, ALDH16A1, ALDH7A1, ALG10B, ALG12, ALG14, ALG3, ALKBH3, ALYREF, AMBRA1, AMMECR1L,
ANAPC1, ANAPC10, ANAPC11, ANAPC15, ANAPC2, ANAPC5, ANKLE2, ANKRA2, ANKRD16, ANKRD46, ANO6, ANTKMT, AP1G1, AP2B1, AP2M1, AP2S1, AP3S2, AP4E1, AP5M1, AP5Z1, APBA3, APBB3, APH1A, API5, APLF,
APMAP, APPBP2, APPL2, APTX, AQR, ARB2A, ARF4, ARFGAP1, ARFIP2, ARHGAP11A, ARHGAP19, ARHGAP26, ARHGDIA, ARID5A, ARIH2, ARL14EP, ARL2, ARMC6, ARMCX5, ARPC3, ARPP19, ARSK, ARV1, ASB13, ASB3,
ASB6, ASCC3, ASF1A, ATAD2B, ATAD5, ATF6B, ATG12, ATG16L1, ATG16L2, ATG2A, ATG4B, ATG5, ATG7, ATL1, ATL2, ATP13A1, ATP13A2, ATP5F1A, ATP5F1D, ATP5F1E, ATP5MK, ATP5PD, ATP5PO, ATP6V0B, ATP6V0C,
ATP6V1F, ATP9B, ATPAF2, ATRN, ATXN1L, AUP1, AZI2, BABAM1, BAG4, BAG5, BAP1, BAX, BBC3, BBS10, BBX, BCKDK, BCL10, BCL2L13, BCLAF1, BDP1, BET1, BFAR, BHLHE40, BIRC6, BLM,
BLMH, BLOC1S4, BLOC1S5, BLOC1S6, BLTP3B, BNIP2, BOD1L1, BOLA3, BRAF, BRCA2, BRD3, BRD9, BRIX1, BRMS1, BRMS1L, BTAF1, BTBD9, BTF3, BTG2, BUB3, BUD13, BYSL, C1D, C1QBP, C2CD5,
CAAP1, CAB39, CALCOCO1, CALR3, CANT1, CASTOR2, CATSPER2, CBX1, CCDC117, CCDC124, CCDC174, CCDC22, CCDC25, CCDC43, CCDC59, CCDC71, CCDC71L, CCDC85B, CCDC86, CCNA2, CCNJ, CCNK, CCNQP1, CCNT1, CCNT2,
CCP110, CCPG1, CCRL2, CCT4, CD2BP2, CDC16, CDC25C, CDC26, CDC40, CDC42BPB, CDC50A, CDCA8, CDK5, CDK5RAP1, CDK7, CDK9, CEBPB, CENPL, CENPW, CEP128, CEP152, CEP55, CEP57L1, CEPT1, CHAC2,
CHCHD1, CHCHD2, CHCHD5, CHCHD6, CHEK2, CHERP, CHKA, CHMP1B, CHMP2A, CHMP7, CHPF, CHPF2, CIAO1, CIAO2B, CIAO3, CIB1, CINP, CIRSR, CKS1B, CLASP1, CLASP2, CLCN3, CLCN7, CLDN25, CLK4,
CLNS1A, CLPB, CLPP, CLPTM1L, CLTC, CMAS, CMC1, CMSS1, CNIH4, CNOT10, CNOT2, COA3, COA5, COA6, COA8, COG2, COG5, COG8, COMMD2, COMMD5, COMMD9, COPA, COPG1, COPS6, COPS7B,
COPS8, COPS9, COQ2, COX14, COX18, COX4I1, COX6B1, COX6C, COX7A2, COX7A2L, COX7C, CPAP, CPOX, CPPED1, CPSF1, CPSF2, CPSF4, CPSF7, CRADD, CRBN, CREB1, CREBL2, CREBRF, CRTC2, CRYZ,
CRYZL1, CSNK2A2, CSNK2B, CSRNP2, CSTB, CSTF2T, CSTF3, CTNNB1, CTNNBL1, CTR9, CTU1, CTU2, CUEDC2, CUL2, CWC15, CWC22, CWC25, CXXC1, CYB561D2, CYB5D2, DAAM1, DAPK3, DAXX, DAZAP1, DAZAP2,
DBF4, DCAF10, DCAF17, DCP1A, DCP1B, DCPS, DCTN2, DCTN5, DCUN1D2, DDB1, DDI2, DDIT4L, DDOST, DDX18, DDX23, DDX27, DDX28, DDX46, DDX47, DDX51, DDX55, DDX56, DEDD, DENND1A, DENND4B,
DENND6B, DEPDC5, DERL1, DESI2, DET1, DFFA, DFFB, DGCR2, DHRS1, DHRS13, DHX30, DHX40, DHX8, DIS3L2, DLD, DLEC1, DLL1, DNAJA2, DNAJB1, DNAJB11, DNAJB2, DNAJB6, DNAJC11, DNAJC17, DNAJC18,
DNAJC19, DNAJC28, DNAJC30, DNM1L, DNTTIP1, DOCK4, DOLK, DPAGT1, DPH1, DPH2, DPH5, DPH7, DPM1, DPM2, DPM3, DPP8, DPP9, DPY19L4, DR1, DRAM2, DRC2, DRG1, DRG2, DSTYK, DTWD2,
DTX2, DTYMK, DUS1L, DUS2, DUS4L, DUSP1, DUSP11, DUSP12, DUSP19, DUSP4, DUSP8, DXO, DYM, DYNC1H1, DYNC1I2, EAF2, ECD, EDEM2, EDF1, EEF1A1, EEF1AKMT2, EEFSEC, EHD3, EIF1, EIF1AD,
EIF2B1, EIF2B3, EIF2B4, EIF2B5, EIF2S2, EIF3C, EIF3D, EIF3G, EIF3H, EIF3I, EIF3M, EIF4A1, EIF4A3, EIF4E2, EIF4G1, EIF5, ELAC1, ELF1, ELMOD3, ELOVL5, ELP2, ELP3, EMC1, EMC10, EMC3,
EMC7, EMC8, EMD, EME1, EME2, EMG1, EML6, ENC1, ENDOV, ENKD1, ENTPD6, ENTR1, ENY2, EOGT, EP400, EPG5, EPN1, EPRS1, ERCC1, ERCC8, ERI1, ERLIN2, ERO1B, ERP29, ESCO1,
ESCO2, ESPL1, ESS2, ETF1, ETFDH, ETV3, EWSR1, EXD2, EXOC1, EXOC2, EXOC4, EXOC5, EXOC6B, EXOC7, EXOSC1, EXOSC10, EXOSC2, EXOSC4, EXOSC6, EXOSC7, EXOSC8, EXOSC9, EXTL3, FAF1, FAHD2A,
FAM114A2, FAM133B, FAM174A, FAM185A, FAM219B, FAM3C, FANCD2, FARSA, FASTK, FASTKD2, FASTKD4, FAU, FBF1, FBXL18, FBXL20, FBXL9P, FBXO38, FBXO46, FBXO6, FBXO9, FBXW11, FCF1, FCSK, FDPS, FDX2,
FGD3, FGD6, FGGY, FIBP, FICD, FIZ1, FLII, FNTA, FPGT, FRA10AC1, FUBP3, FYTTD1, G3BP2, GALK2, GALNT11, GANAB, GAPDH, GAR1, GATB, GATD1, GCN1, GDAP2, GEMIN5, GFM1, GFM2,
GFUS, GGA3, GID4, GIN1, GLE1, GLOD4, GMFB, GMNN, GMPPA, GMPPB, GMPR2, GOLGA3, GOLGA5, GOLGA7, GOLT1B, GORASP2, GOSR1, GOSR2, GPAM, GPANK1, GPATCH4, GPD1L, GPKOW, GPN3, GPRASP1,
GPS1, GPT2, GRPEL2, GSS, GSTCD, GTF2A2, GTF2B, GTF2E1, GTF2E2, GTF2H3, GTF2H4, GTF2H5, GTF3C3, GTPBP4, GTPBP8, GTSE1, GUF1, H2AZ2, H3C6, H4C11, HACD2, HACE1, HARS2, HAT1, HAUS1,
HAUS2, HBP1, HCFC1R1, HDAC2, HDAC5, HDDC3, HDHD2, HDHD5, HELQ, HELZ2, HEMK1, HERPUD1, HIBCH, HIC2, HIF1AN, HIGD2A, HIRA, HIRIP3, HMG20A, HMGXB3, HNRNPD, HNRNPH2, HPS4, HPS5, HPS6,
HSD17B4, HSPE1, HTATSF1, HTRA2, HTT, HUS1, HUS1B, IARS1, ICAM1, ICMT, IFRD2, IFT172, IFT54, IGHMBP2, IKZF5, ILK, ILKAP, IMMT, IMP4, ING3, INPP5E, INSIG1, INTS1, INTS14, INTS4,
INTS9, INVS, IPO11, IPO7, IPO9, IPPK, IQCK, IRF2BP1, IRGQ, ISG20L2, ITCH, ITPR1, IVNS1ABP, JDP2, JMJD6, JOSD2, JRK, JTB, KAT2A, KAT5, KAT7, KAT8, KATNAL1, KBTBD3, KBTBD4,
KBTBD7, KBTBD8, KCTD5, KDM1A, KDM3B, KDM4D, KDM5A, KHDRBS1, KIF13B, KIF18A, KIF2C, KLC2, KLHDC3, KLHDC4, KLHL12, KLHL18, KLHL20, KLHL24, KLHL8, KPNA3, KPTN, KRABD3, KRR1, KXD1, L3MBTL2,
LACTB2, LCMT1, LEMD2, LENG8, LEO1, LETM1, LETM2, LIAS, LLGL1, LMAN2, LMBR1L, LMF2, LONP1, LRCH3, LRP11, LRPPRC, LRRC40, LRRC45, LRRC47, LRRC57, LRRC58, LRRC59, LRRFIP2, LRRIQ3, LRTOMT,
LRWD1, LSG1, LSM10, LSM3, LSM6, LTA4H, LUC7L, LYAR, LYSET, LYSMD1, LZTFL1, MACROH2A1, MAF1, MAFK, MAGOH, MAGOHB, MALSU1, MAN1B1, MANBA, MANBAL, MAP1LC3A, MAP1LC3B, MAP2K5, MAP2K6, MAP3K11,
MAP4K5, MAPK1IP1L, MARCHF5, MARS1, MARS2, MASTL, MAU2, MAX, MBD1, MBIP, MCM3AP, MCM5, MCMBP, MCRIP1, MCRS1, MDC1, MDM4, MDN1, MDP1, MEA1, MEAF6, MED11, MED15, MED23, MED24,
MED27, MED29, MED4, MEN1, METAP1, METTL18, METTL21A, METTL23, METTL25, METTL25B, METTL3, METTL8, METTL9, MFAP3, MFF, MFN2, MFSD1, MIEF1, MIER1, MIGA1, MINPP1, MIPEP, MIR212, MIR2861, MIS12,
MITD1, MITF, MKRN1, MLF2, MLYCD, MMAB, MMACHC, MMGT1, MND1, MOAP1, MOB2, MOB4, MON1A, MORF4L1, MORN1, MOSPD3, MPI, MPLKIP, MPZL3, MRFAP1, MRM3, MRPL1, MRPL11, MRPL12, MRPL19,
MRPL2, MRPL21, MRPL23, MRPL27, MRPL3, MRPL30, MRPL34, MRPL36, MRPL39, MRPL42, MRPL44, MRPL47, MRPL49, MRPL50, MRPL53, MRPL58, MRPS10, MRPS18A, MRPS18C, MRPS2, MRPS22, MRPS23, MRPS25, MRPS27, MRPS28,
MRPS30, MRPS33, MRPS34, MRPS35, MRPS7, MRRF, MTERF3, MTG1, MTG2, MTHFR, MTIF2, MTMR6, MTMR9, MTPAP, MTRR, MUL1, MVB12A, MYBBP1A, MYL6B, MYSM1, MZT1, N4BP2L2, NAA15, NAA20, NAA30,
NAA38, NAF1, NARS1, NARS2, NAT2, NCAPH2, NCBP2, NCDN, NCOA3, NCSTN, NDC1, NDC80, NDEL1, NDOR1, NDUFA10, NDUFA12, NDUFA5, NDUFA9, NDUFAB1, NDUFAF1, NDUFAF3, NDUFAF4, NDUFB2, NDUFB6, NDUFB7,
NDUFB9, NDUFS3, NDUFV1, NECAP2, NEK1, NEK9, NELFA, NELFB, NELFE, NF2, NFKBIB, NFKBIL1, NFS1, NFX1, NFXL1, NICN1, NIFK, NIP7, NIT1, NKIRAS1, NLE1, NME1, NMNAT1, NMT1, NOC4L,
NOL10, NOL7, NOL8, NOLC1, NOMO1, NOP10, NOP14, NOP53, NOP9, NOSIP, NPLOC4, NR1D1, NRAS, NRDE2, NSA2, NSL1, NSMCE3, NSMCE4A, NSRP1, NSUN5, NTHL1, NUCLEOLIN, NUDCD2, NUDT13, NUDT5,
NUFIP1, NUP107, NUP133, NUP155, NUP188, NUP214, NUP35, NUP54, NUS1, NUTF2, NVL, NXT1, OCIAD1, OGFOD1, ORC4, ORC5, ORMDL3, OS9, OSBPL11, OSBPL7, OSBPL8, OTUD3, OTUD5, OTUD6B, OXA1L,
PABIR1, PACC1, PACRG, PAFAH2, PAK1IP1, PALB2, PANK3, PAPOLA, PARD6A, PARG, PARP11, PATL1, PCBD2, PCBP2, PCED1A, PCID2, PCIF1, PCNP, PCSK7, PCYT1A, PDAP1, PDCD11, PDCD2L, PDCD5, PDCD7,
PDCL3, PDE12, PDHB, PDPK1, PDSS1, PDSS2, PEF1, PELI1, PELP1, PET100, PEX1, PEX12, PEX14, PEX26, PEX3, PEX7, PFDN2, PFDN5, PGBD1, PGGT1B, PGS1, PHACTR4, PHB1, PHF20L1, PHRF1,
PIAS2, PIGB, PIGC, PIGH, PIGK, PIGM, PIGO, PIGQ, PIGT, PIGU, PIH1D1, PINX1, PISD, PKN2, PLAA, PLD3, PLK3, PLLP, PLOD3, PMM2, PMPCA, PMPCB, PNKD, PNPO, POFUT1,
POLD3, POLK, POLR1A, POLR1B, POLR1F, POLR1H, POLR2C, POLR2I, POLR2J, POLR2M, POLR3A, POLR3B, POLR3C, POLR3F, POLR3G, POLRMT, POM121, POMP, POP1, POP4, PPAN, PPCDC, PPHLN1, PPIB, PPIH,
PPIL2, PPIL3, PPIL4, PPIP5K2, PPP1R12B, PPP1R7, PPP2CA, PPP2CB, PPP2R2D, PPP2R3C, PPP4C, PPP4R3A, PPP6C, PRAF2, PRC1, PRDX1, PRELID1, PREP, PRIM1, PRKCB, PRKCSH, PRKN, PRMT6, PRMT7, PRPF18,
PRPF19, PRPF38A, PRPF8, PSD4, PSENEN, PSKH1, PSMA1, PSMA2, PSMA5, PSMA6, PSMA7, PSMB2, PSMB6, PSMB7, PSMC3, PSMC4, PSMC5, PSMC6, PSMD10, PSMD11, PSMD12, PSMD2, PSMD3, PSMD4, PSMD7,
PSMF1, PSMG1, PSMG3, PTCD1, PTCD2, PTGES3, PTPA, PTPRA, PTRHD1, PURB, PUS3, PWP1, QTRT2, R3HCC1, R3HCC1L, RAB11B, RAB12, RAB1B, RAB24, RAB2B, RAB33B, RAB5C, RAB8B, RABAC1, RABEP1,
RABGAP1, RABGGTA, RABGGTB, RABL3, RAD1, RAD17, RAD21, RAD23A, RAD51, RAD51B, RAD51C, RAD54L2, RALA, RALGAPA1, RAMAC, RANBP10, RARS1, RASAL2, RB1CC1, RBBP5, RBCK1, RBL2, RBM14, RBM22, RBM25,
RBM28, RBM3, RBM34, RBM38, RBM41, RBM42, RBM45, RBM6, RBM8A, RBSN, RCC1L, RCC2, RCE1, RDH13, RDH14, RECQL, RECQL5, REPIN1, REXO2, RFFL, RFNG, RHBDD2, RHOT1, RIDA, RINT1,
RIOK1, RMDN3, RMI1, RMND1, RNASEH2C, RNF10, RNF166, RNF19A, RNF20, RNF41, RNF7, RNLS, RNPS1, ROMO1, RPAIN, RPAP3, RPIA, RPL15, RPL18, RPL22, RPL23, RPL23A, RPL24, RPL26, RPL27,
RPL28, RPL29, RPL31, RPL34, RPL36, RPL36A, RPL38, RPL41, RPL5, RPL6, RPL8, RPL9, RPLP0, RPLP1, RPP14, RPP21, RPP38, RPS10, RPS13, RPS14, RPS15, RPS16, RPS17, RPS18, RPS19BP1,
RPS20, RPS21, RPS23, RPS25, RPS27, RPS27A, RPS27L, RPS3, RPS3A, RPS6, RPTOR, RRAGC, RRM1, RSL1D1, RSL24D1, RSRC1, RTF2, RTTN, RUVBL2, RWDD3, RWDD4, RXRB, SAC3D1, SAMM50, SAP130,
SAP30, SAP30BP, SAR1B, SARAF, SART1, SASS6, SBDS, SCAF1, SCAF4, SCAF8, SCAMP4, SCARB2, SCNM1, SCRIB, SCRN3, SDHAF2, SDHAF3, SDHB, SEC11C, SEC13, SEC16B, SEC22B, SEC23IP, SEC24B, SECISBP2,
SECISBP2L, SELENOI, SELENOK, SEM1, SENP1, SENP2, SENP5, SEPSECS, SERBP1, SESN2, SETMAR, SF1, SF3B2, SF3B4, SF3B5, SFSWAP, SFT2D1, SFXN5, SGSM3, SHCBP1, SHMT2, SHOC2, SHPRH, SIL1, SIRAL2,
SIRT1, SIRT2, SIRT4, SKIC3, SKIC8, SKP2, SLC15A4, SLC22A15, SLC25A3, SLC25A37, SLC25A40, SLC25A44, SLC27A4, SLC2A1, SLC30A1, SLC30A9, SLC31A2, SLC35A1, SLC35A3, SLC35E2A, SLC37A3, SLC38A10, SLC38A12, SLC38A6, SLC38A9,
SLC39A6, SLC39A9, SLC7A6OS, SLC9A1, SLC9A8, SLC9D1, SLU7, SLX1B, SMARCAL1, SMCHD1, SMG8, SMIM11, SMIM12, SMIM8, SMU1, SMUG1, SNAP29, SNAPC1, SNAPC2, SNAPC3, SNAPC4, SNAPIN, SNF8, SNORD104, SNRNP200,
SNRNP27, SNRNP40, SNRNP48, SNRPA1, SNRPB2, SNRPC, SNRPD1, SNRPD3, SNRPE, SNRPF, SNUPN, SNW1, SNX11, SNX16, SNX18, SNX29, SNX3, SNX5, SOCS3, SPAG4, SPATA2, SPC25, SPCS1, SPCS2, SPEF1,
SPEF2, SPG11, SPG7, SPHK2, SPTAN1, SPTLC1, SPTY2D1, SRFBP1, SRP19, SRP68, SRPRA, SRPRB, SRRD, SRRT, SRSF11, SRSF9, SSNA1, SSR2, SSRP1, STAMBPL1, STARD3, STAT6, STK25, STK38L, STMN1,
STOML1, STRADB, STRAP, STRN, STXBP1, SUCLG1, SUFU, SUGP1, SUGP2, SUMO2, SUPT7L, SURF2, SURF6, SWT1, SYF2, SYNJ1, SYNJ2BP, SYS1, TAB1, TACC3, TACO1, TAF11, TAF3, TAF5L, TAF8,
TAMM41, TARBP2, TASP1, TATDN1, TATDN3, TBC1D22A, TBC1D23, TBC1D7, TBC1D8B, TBCB, TBCK, TBL3, TBP, TBPL1, TCEANC2, TCF4, TCHP, TCOF1, TECPR2, TEFM, TEPSIN, TERF2, TEX10, TEX30, TFAM,
TFB2M, TFEB, TFIP11, TFPT, TGDS, TGFBRAP1, TGOLN2, TGS1, THAP1, THAP11, THAP4, THG1L, THOC1, THOC2, THOC3, THTPA, THUMPD1, THUMPD3, THYN1, TIMM10B, TIMM13, TIMM23, TIMM44, TINF2, TIPARP,
TIPRL, TLCD5, TLN1, TM9SF2, TMA16, TMBIM4, TMCO1, TMCO6, TMED5, TMED9, TMEM101, TMEM11, TMEM115, TMEM127, TMEM147, TMEM14A, TMEM167B, TMEM183A, TMEM186, TMEM198, TMEM203, TMEM208, TMEM214, TMEM218, TMEM222,
TMEM230, TMEM234, TMEM245, TMEM256, TMEM258, TMEM33, TMEM42, TMEM59, TMEM65, TMEM68, TMEM80, TMEM87B, TMEM9B, TMF1, TMOD3, TMPO, TMUB1, TMUB2, TNPO2, TNRC6A, TOB2, TOE1, TOGARAM1, TOMM20, TOMM22,
TOMM40L, TOMM5, TOMM7, TONSL, TOP2A, TOP3B, TOR1A, TPGS1, TPM4, TPR, TPT1, TPX2, TRAF6, TRAIP, TRAK2, TRAP1, TRAPPC10, TRAPPC11, TRAPPC3, TRAPPC4, TRIAP1, TRIM27, TRIP11, TRMT10B, TRMT10C,
TRMT44, TRMT5, TRMT6, TRMT61A, TRPC4AP, TRPM7, TRRAP, TRUB1, TSC2, TSFM, TSNAX, TSPAN4, TSR1, TSSC4, TTBK2, TTC14, TTC33, TTC4, TTC5, TUBGCP2, TUBGCP6, TUFM, TUT1, TVP23B, TWNK,
TXLNA, TXLNB, TXN2, TXNDC15, TYK2, TYSND1, TYW5, U2AF1, U2AF1L4, U2SURP, UBA1, UBA52, UBAC1, UBAC2, UBALD1, UBE2D1, UBE2G2, UBE2H, UBE3C, UBE4A, UBL3, UBL7, UBLCP1, UBXN1, UBXN11,
UBXN4, UCHL5, UFD1, UGGT1, UIMC1, ULK2, UNC50, UQCC1, UQCRB, UQCRC2, UQCRFS1, UQCRQ, USP16, USP19, USP2, USP36, USP40, USP5, USP8, UTP11, UTP18, UVSSA, UXT, VAMP1, VAMP3,
VMA12, VMA21, VMA22, VPS18, VPS26C, VPS37A, VPS37B, VPS41, VPS4A, VPS50, VPS51, VPS53, VPS72, VPS9D1, VRK1, VTA1, WARS1, WASHC3, WASL, WBP4, WDHD1, WDR25, WDR26, WDR3, WDR46,
WDR53, WDR70, WDR74, WDR76, WDR90, WHR1, WRN, WRNIP1, XRCC4, XTBD1, YAE1, YARS1, YIPF2, YLPM1, YRDC, YTHDF2, YTHDF3, ZBTB17, ZBTB43, ZBTB45, ZBTB49, ZBTB6, ZC3H10, ZC3H11A, ZC3H15,
ZC3H18, ZC3H6, ZC3H7A, ZCCHC17, ZCCHC2, ZCCHC4, ZCCHC7, ZCCHC8, ZCRB1, ZDHHC16, ZDHHC3, ZDHHC4, ZDHHC7, ZFAND2A, ZFP1, ZFP14, ZFP3, ZFP41, ZFP90, ZFPL1, ZFR2, ZFYVE19, ZFYVE27, ZKSCAN1, ZKSCAN3,
ZKSCAN8, ZMAT2, ZMIZ1, ZMYND8, ZNF148, ZNF276, ZNF292, ZNF394, ZNG1A, ZNHIT3, ZNHIT6, ZNRD2, ZRANB2, ZSCAN12, ZSCAN20, ZSCAN22, ZSCAN26, ZW10
